Phospholipase D2 (PLD2)
Therapeutic Target Database, clinical trial target

Gene: PLD2
Synonyms: hPLD2; Phosphatidylcholine-hydrolyzing phospholipase D2; PLD1C; PLD 2; Choline phosphatase 2
Class: Phosphoric diester hydrolase
EC number: EC 3.1.4.4
Function: May have a role in signal-induced cytoskeletal regulation and/or endocytosis.

Drugs by highest clinical status
Clinical trial: VU0364739 (inhibitor)
Investigative: PIP2 (activator)
